Organism: Homo sapiens
Source: UniBind robust binding sites (part 9 of 11)
Method: ChIP-seq peaks with a well-placed motif match, within 1000 bases of a transcription start site; from most of the collection's experiments

Genes with a site, most supported first, continued:
ENSG00000227018, RNA5SP436, SNORD49A, RNASEH1P2, MPRIP, RPL13P12, SMCR5, MIR6777, ENSG00000230273, ENSG00000263045, ENSG00000262074, EPN2, ENSG00000227078, ENSG00000262681, AC004702.1, CCDC144CP, ENSG00000214832, ENSG00000230339, LINC02002, LOC105371597, SLC13A2, FOXN1, PIGS, RAB34, MIR451B,
MIR451A, AC024619.2, PSMD11, ENSG00000266718, ENSG00000264458, TMEM98, LOC101927369, HNF1B, NPEPPSP1, LOC105371762, ENSG00000280177, ENSG00000214546, TCAP, ERBB2, PGAP3, CSF3, ENSG00000265799, SMARCE1, AC073508.3, KRTAP3-1, KRTAP2-3, KRTAP4-4, KRTAP29-1, KRTAP16-1, AC019349.1,
KRT13, DNAJC7, HSPB9, HCRT, CAVIN1, TMEM106A, MEOX1, WHSC1L2P, ENSG00000267604, PYY, NAGS, ENSG00000267750, AC003043.1, FAM171A2, HIGD1B, ENSG00000289729, ARL17B, AC018521.4, HOXB-AS1, HOXB5, ENSG00000244649, LINC03057, HOXB13, ENSG00000251550, PHOSPHO1,
FLJ40194, AC027801.4, PPP1R9B, AC005921.2, AC091062.1, CA10, ENSG00000263252, LOC101927389, TMEM100, RNF126P1, RNU6-450P, AC025048.1, AC005901.1, MARCHF10, MARCHF10-DT, PSMC5, FTSJ3, ARHGAP27P1-BPTFP1-KPNA2P3, MIR6080, PLEKHM1P1, ENSG00000291117, RNA5SP446, CACNG1, LINC01497, ENSG00000265469,
SSTR2, ENSG00000264860, AC100786.2, CD300C, AC064805.1, ENSG00000264659, ENSG00000265342, EVPL, GALR2, PRCD, SNORD1B, SNORD1A, AC015802.1, LOC122455342, AC016168.1, AC111170.1, AC021683.6, AC021683.5, IL40, ENSG00000283914, LOC124900399, AC021534.1, LINC01978, AC115099.1, NPB,
AC145207.7, AC132938.1, AC132938.2, ENSG00000262898, MIR8078, ROCK1P1, ENSG00000265179, AP000894.3, DLGAP1, DLGAP1-AS3, ENSG00000285575, AP001496.1, EPB41L3, LAMA1, AP006219.3, ENSG00000264714, ENSG00000263682, ENSG00000267371, AP001120.1, ANKRD62, LOC100533852, AP005264.1, RNU6-170P, AP005482.2, LDLRAD4-AS3,
MC2R, AP006261.1, LINC01443, LINC01444, ENSG00000263748, GREB1L-DT, AC091043.1, AC018697.1, ENSG00000264345, ZNF521, DSC3, ENSG00000228835, ENSG00000280406, ZSCAN30, ZNF271P, AC011815.1, LOC105372068, SIGLEC15, LOC100422497, RPL17-C18orf32, RPL17, SNORD58B, DCC, LINC01919, WDR7-OT1,
ST8SIA3, ENSG00000231544, ALPK2-AS1, ENSG00000252284, AC105094.2, HMSD, SERPINB8, LOC105372165, ENSG00000264444, LOC100418959, AC090337.2, LINC01909, RPS2P6, ENSG00000283452, AC103808.3, AC093330.3, GALR1, SALL3, ENSG00000267287, ENSG00000267409, AC021594.2, AC114341.2, RBFADN, AZU1, AC005329.3,
ENSG00000248015, ENSG00000267125, DOT1L-AS1, MIR1227, MIR7850, AC006538.3, AC006538.1, ENSG00000266959, ENSG00000279590, ENSG00000289254, AC011498.3, AC011498.6, DPP9-AS1, DENND1C, ENSG00000269761, ENSG00000268614, CAMSAP3, ENSG00000269153, LRRC8E, TGFBR3L, KANK3, ZNF414, ACTL9, ZNF266, ENSG00000287275,
RPL10P15, AC011511.3, ATG4D, ENSG00000267174, PLPPR2, RGL3, CNN1, ZNF439, ZNF763, ENSG00000286098, ZNF844, ENSG00000214189, ENSG00000290812, ENSG00000196826, ZNF564, ENSG00000269242, MAN2B1, NACC1, PODNL1, DCAF15, ENSG00000267147, OR7C1, OR7A5, CYP4F22, CLEC4OP,
ENSG00000288618, ENSG00000269095, DDA1, ZNF682, BNIP3P19, ENSG00000269110, LINC00664, ENSG00000269107, ENSG00000283201, AC092329.4, ZNF681, BNIP3P40, AC005381.1, LOC124904682, AC011474.2, ENSG00000278895, ZNF599, LINC02965, ZNF30, ENSG00000270876, FXYD3, MAG, CD22, DMKN, HAUS5,
HAUS5-DT, TEX14BP, NPHS1, ENSG00000267786, AF038458.2, CLIP3, ENSG00000267142, AC074138.1, ZNF793, ZNF793-AS1, AC067969.2, ENSG00000269547, ENSG00000275395, SHKBP1, ENSG00000268797, CYP2B7P, ENSG00000255730, AC243960.3, ENSG00000289298, CD79A, GRIK5, CEACAM1, XRCC1, ZNF155, ZNF226,
AC138470.2, ENSG00000236807, LOC124900431, BCAM, MARK4, FOXA3, LOC93429, ENSG00000269014, TPRX2, BSPH1, KDELR1, NTN5, FGF21, PLEKHA4, NUCB1-AS1, AC026803.1, CD37, SNORD33, SNORD32A, SNORD34, MIR150, ADM5, TSKS, MIR6800, SPIB,
KLK15, KLK10, KLK12, KLK13, SIGLEC9, ENSG00000267990, LINC01872, ENSG00000268595, ENSG00000269181, ENSG00000268957, ZNF350, ERVV-2, ZNF415, ENSG00000291131, ZNF677, ENSG00000290987, TMC4, TNNI3, TMEM86B, TMEM190, AC020922.3, ZNF579, MIMT1, ZIM2, AURKC,
ZNF805, TPRG1LP1, ZNF418, ENSG00000223751, LINC01115, PXDN, MYT1L-AS1, AC011995.1, ENSG00000229550, AC092617.1, MBOAT2, ENSG00000290023, AC010969.1, LINC01954, ENSG00000230952, LOC100506405, AC012456.2, ENSG00000290030, CYRIA, ENSG00000235911, LINC00954, AC023137.1, LOC100507562, ATAD2B, RNU6-370P,
WDCP, HADHA, HADHB, CIB4, AGBL5-AS1, EMILIN1, GCKR, SUPT7L, SLC4A1AP, AC074011.1, ALK, ENSG00000235848, ENSG00000235586, LINC02898, ENSG00000276048, RPL36AP14, RHOQ-AS1, AC073283.2, BCYRN1, RNU4-49P, STON1-GTF2A1L, STON1, ENSG00000115239, AC008280.3, AC092839.2,
ENSG00000233723, AC007100.1, ENSG00000271707, EHBP1-AS1, LINC01805, MIR4434, RN7SL635P, ENSG00000214533, VAX2, ENSG00000277764, AC007881.2, AC012366.1, NOTO, ENSG00000204872, SLC4A5, LBX2-AS1, M1AP, ENSG00000230477, LOC124906195, VAMP5, SFTPB, ENSG00000229498, LSP1P4, ANKRD33BP1, ENSG00000232931,
MIR3127, ANKRD23, AC092675.1, CNGA3, AC092675.2, LINC01104, POU3F3, AC018730.1, MRPS9-AS1, AC108058.1, ECRG4, AC012442.2, ENSG00000231747, MIR1302-3, ENSG00000287165, WASH2P, AC104653.2, ENSG00000224869, AC064856.1, LOC124907878, C1QL2, AC018866.1, LOC124907880, RNU6-675P, NIFKP9,
CYP27C1, AC068282.2, RNA5SP103, LINC01854, LINC01856, PLAC9P1, CCDC74B, NOC2LP1, MIR4784, LINC01087, CDRT15P3, ENSG00000230992, MIR3679, THSD7B, TEX41, RNU6-692P, STAM2, AC079790.2, ENSG00000226213, LINC01876, UPP2, AC013731.1, UPP2-IT1, AC005042.2, PKP4-AS1,
AC092153.1, KCNH7-AS1, KCNH7, RNA5SP111, NOSTRIN, SPC25, DHRS9, ENSG00000231550, DYNC1I2, AC104088.3, ENSG00000232555, ENSG00000213148, ENSG00000237617, HOXD11, ENSG00000237380, HOXD4, IFT70B, CCDC141, RPL27AP3, PDE1A, AC093639.2, FSIP2, ENSG00000226747, COL5A2, AC006460.1,
GLULP6, ENSG00000213104, BOLL, ENSG00000244301, ENSG00000291279, NIF3L1, PPIL3, CATSPERT, MPP4, LOC729532, RNU6-474P, AC007879.4, ENSG00000229647, ENSG00000223725, SAILR, CRYGEP, ENSG00000234281, AC092844.1, LINC00607, RPL37A, RPL37A-DT, DIRC3, MIR6809, RUFY4, GPBAR1,
MIR4439, SCYGR1, SCYGR10, LINC01807, PID1, AC009407.1, RNU1-93P, B3GNT7, AC017104.3, ECEL1, AC097713.1, DRC11, AC084030.1, LOC105373953, MIR4441, MIR4269, AC124861.1, ENSG00000219159, CROCC2, ENSG00000235151, RTP5, RSPO4, PSMF1, CPXM1, UBOX5,
FASTKD5, LINC01433, LRRN4, PAK5, AL050320.1, ENSG00000287410, AL160411.1, RPS19P1, SLC24A3, AL136090.1, ENSG00000287430, RPL12P12, AL049648.1, ENSG00000280229, LINC00237, LOC105372564, THBD, CST9, LOC124904965, CSTP1, ENSG00000236168, MIR663A, REM1, DEFB124, RNA5SP481,
ENSG00000226239, HCK, AL121583.1, AL034550.1, AL133343.1, CDC42P1, GGT7, ENSG00000279253, ENSG00000224497, FER1L4, ENSG00000272897, ROMO1, NFS1, RNU4-40P, GHRH, SNORA71A, RN7SL116P, SNHG35, MIR6871, RNU6-1018P, GDAP1L1, HNF4A, R3HDML-AS1, CCN5, SDC4,
WFDC2, ACOT8, ZSWIM3, SLC12A5, MKRN7P, ENSG00000289329, ENSG00000283529, ENSG00000290421, RIPOR3, RPSAP1, ENSG00000287886, LINC01441, CBLN4, AL157414.2, CTCFL, CIMIP1, MIR298, SYCP2, ENSG00000176659, ENSG00000289577, AL365229.1, MIR3195, LOC105372710, ENSG00000174403, ENSG00000223669,
AL096828.5, ENSG00000226390, AL121829.2, C20orf204, AL121581.2, LOC102724023, LOC102724159, ANKRD20A18P, ABCC13, ENSG00000228600, ENSG00000288536, LINC01684, ENSG00000279534, CYYR1, MRAP, OLIG2, KCNE1, LINC01426, LINC01436, RNU6-696P, JCADP1, AF064860.1, BACE2, MIR3197, AP001610.3,
ENSG00000227702, TFF3, TFF2, TFF1, PWP2, ENSG00000274225, ENSG00000289857, TSPEAR-AS1, KRTAP10-6, KRTAP10-7, KRTAP10-12, ENSG00000236382, AL844908.2, AP001476.1, ENSG00000227438, SPATC1L, S100B, TMEM121B, LINC01664, SLC25A18, MIR3198-1, MIR648, LINC01634, AC004471.1, AC004471.2,
ENSG00000286367, UFD1, CDC45, AC000082.1, AC006547.3, LINC02891, AIFM3, TMEM191C, AP000553.3, RNA5SP493, IGLV4-69, IGLVV-58, IGLV1-51, IGLV7-46, ENSG00000232603, IGLV3-22, ENSG00000254240, ENSG00000231392, ENSG00000275772, ENSG00000274381, IGLV3-9, IGLV2-8, MIR650, IGLV4-3, ENSG00000211676,
ENSG00000234353, ENSG00000290958, VPREB3, LOC124905092, LOC105372971, MIAT, ENSG00000278404, AL020994.1, AL050402.1, AL021393.1, RNU6-1219P, AC004882.3, SEC14L2, SEC14L4, SEC14L6, SLC35E4, ENSG00000214125, ENSG00000237439, CPSF1P1, ENSG00000288777, Z82215.1, Z80897.2, Z80897.1, NCF4, SSTR3,
ENSG00000272694, AL022315.1, SOX10, BAIAP2L2, NPTXR, ENTHD1, TMA7B, MCHR1, ENSG00000289292, MEI1, MIR33A, CYP2D6, NFAM1, Z82214.1, SCUBE1, Z85994.1, LINC00207, UPK3A, LOC124905134, MIR4763, MIRLET7B, GRAMD4, FP325330.2, LOC124905143, ENSG00000229409,
MLC1, MIOX, ENSG00000273272, KLHDC7B-DT, LINC01986, LMCD1, SRGAP3, SRGAP3-AS4, CPNE9, CIDEC, IL17RE, MIR378B, SLC6A11, LOC102723663, RPL13AP27, CSTBP1, SYN2, ENSG00000290072, CAND2, FGD5P1, CCDC174, AC087591.1, KCNH8, ZNF385D-AS2, ENSG00000213872,
ENSG00000230807, ENSG00000287774, MIR128-2, WDR48, SCN11A, LOC105377035, ENSG00000287958, RPL7AP83, CYP8B1, ENSG00000271192, ENSG00000236869, CLEC3B, ENSG00000252410, CCRL2, CCR5AS, LINC02009, LRRC2-AS1, ENSG00000188086, PTH1R, FBXW12, LAMB2, IHO1, AMIGO3, SEMA3F-AS1, MIR5787,
IQCF2, IQCF5-AS1, SEMA3G, SYNPR, SYNPR-AS1, PSMD6, PRICKLE2-DT, LINC02040, MIR1284, LOC124909396, ENSG00000241622, LINC02050, RNU6-1129P, RPS18P6, ENSG00000244153, COL8A1, ABI3BP, LINC01990, RPL13P8, MORC1, ENSG00000244561, AC117509.1, RFKP2, TMPRSS7, GCSAM,
TBILA, SLC9C1, CCDC80, LINC02044, AC128687.3, LINC03051, ENSG00000243276, UPK1B, CD80, PLA1A, POPDC2, NDUFB4, CSTA, 7SK, ENSG00000280042, MUC13, ALG1L1P, ALDH1L1-AS1, ENSG00000288769, RPL32P3, RPL7P16, TF, KY, AC096992.2, RPL31P21,
EIF2AK1P1, SLC9A9, PLSCR2, ZIC1, AGTR1, AC108751.4, EEF1A1P45, ENSG00000241143, ENSG00000278234, AADAC, MME, ENSG00000239443, AC104472.1, VEPH1, SHOX2, MLF1, MLF1-DT, AC131211.1, ZBBX, AC069243.1, AC007849.1, ACTRT3, AC078802.1, NLGN1-AS1, AC104640.1,
LINC00578, LOC105374235, KCNMB2, ENSG00000278026, KLHL6-AS1, MIR4448, DVL3, EHHADH-AS1, EHHADH, MIR5588, LINC02043, UTS2B, ENSG00000223812, RNU7-18P, ENSG00000289219, RN7SL738P, ZDHHC1P1, ENSG00000272989, AC024560.1, AC024560.5, AL645924.1, MSANTD1, ENSG00000248840, TMEM128, ENSG00000289032,
RN7SKP275, LINC01587, ENSG00000287331, AC097381.3, AC105345.1, AC073648.7, ENPP7P10, LOC105369250, FAM86MP, AC105916.1, RNA5SP155, ENSG00000250074, CLNK, ENSG00000249334, BOD1L1, MIR5091, BST1, FGFBP1, AC104656.1, LOC105374524, ATP5MGP3, SOD3, ENSG00000288940, ENSG00000286596, ENSG00000261761,
PSME2P4, ENSG00000251635, CHRNA9, AC108050.1, KCTD8, CORIN-AS1, CWH43, SGCB, LNX1-AS2, GSX2, KDR, LINC02380, ENSG00000205682, STAP1, GNRHR, TMPRSS11CP, SULT1B1, ENAM-AS1, PF4, EREG, AC034139.1, AC112253.1, PRKG2-AS1, RNU6-469P, PTPN13,
RNU6-112P, HERC6, AC095059.1, ADH1B, PITX2, ENSG00000249519, NDST4, ENSG00000250322, LINC03140, AC078850.2, ENSG00000289243, PES1P1, AC015631.1, ENSG00000249311, PCDH18, AC092435.3, LINC02273, RPS3AP18, AC093599.1, SFRP2, FSTL5, FAM218A, ENSG00000249623, ENSG00000229204, LINC02275,
ENSG00000289179, MARK2P4, ENSG00000249460, AC107222.2, MIR3945HG, PDLIM3, SORBS2-AS1, AC107050.1, SDHA, CCDC127, ENSG00000286001, ZDHHC11, LOC124900931, AC126768.3, IRX2, ENSG00000186493, ENSG00000289075, ENSG00000249808, AC106799.1, ADAMTS16, ADAMTS16-DT, ENSG00000248537, LINC02112, FBXL7, MARCHF11,
ENSG00000250448, AC022447.2, LOC124900637, LINC02160, ADAMTS12, SLC45A2, ENSG00000290548, LOC124900957, EGFLAM, EGFLAM-AS1, OSMR, ENSG00000249740, LINC02104, ENSG00000286656, TUBAP14, EMB, AC008808.2, AC008808.1, LINC02106, FST, ENSG00000280159, RNA5SP185, ENSG00000250961, LINC02057, AC093523.1,
LINC02122, SNORA47, HMGB1P35, BHMT, ZFYVE16, ENSG00000289317, MIR3977, EDIL3, EDIL3-DT, ENSG00000289462, ENSG00000248528, ENSG00000278905, ENSG00000225165, GLRX, AC099509.2, PCSK1, LNPEP, AC008522.1, ST8SIA4, ENSG00000289912, ENSG00000271849, RN7SKP57, YTHDC2, TICAM2, ENSG00000249249,
ENSG00000239528, SEMA6A-AS2, TUBAP15, LOC102467226, ENSG00000272139, SNCAIP-AS3, PRDM6, PRDM6-AS1, LINC02240, ENSG00000248752, ADAMTS19, ENSG00000249421, PDLIM4, IL4, MIR1289-2, CXCL14, LOC107986453, KLHL3, REEP2, SNORD63, RNU5B-4P, ZMAT2, PCDHA3, PCDHA4, PCDHA10,
PCDHAC2, AC010223.1, PCDHB1, PCDHB6, PCDHB16, ENSG00000279068, PCDHB12, TAF7, ENSG00000288095, PCDHGA12, FGF1, ENSG00000249881, MIR5197, AC011396.1, SPINK9, ENSG00000249669, RNA5SP197, SPARC, CLMAT3, MFAP3, FAM114A2, C5orf52, AC091979.2, TTC1, LOC102546299,
ENSG00000254192, SLIT3, DOCK2, FOXI1, TLX3, ENSG00000270243, SNORA74B, MSX2, ENSG00000251670, MIR4634, DRD1, HRH2, THOC3, ENSG00000290935, SIMC1, AC139795.2, CCDC86P2, ADAMTS2, FLT4, FOXO1B, ENSG00000230438, NQO2, NQO2-AS1, ENSG00000232654, DDERMMAL,
FARS2-AS2, F13A1, LY86, ENSG00000238221, DSP, ENSG00000217746, ENSG00000183674, ENSG00000229401, ERVFRD-1, RNF182, AL512380.1, ENSG00000260455, LOC105374981, ENSG00000224447, H3C1, H2BC4, ENSG00000291336, H2BC5, ENSG00000289117, H3C4, H2AC7, H2BC7, ENSG00000282988, H2BC11, POM121L2,
LOC100131289, H1-5, H4C13, ZSCAN16, ZSCAN23, OR2P1P, HLA-F, ENSG00000225864, AL645939.4, HLA-L, AL662873.1, LINC02569, AL662797.1, MIR4640, ENSG00000288813, LST1, AIF1, LY6G5C, DDAH2, MIR6833, HLA-DOB, VPS52, RPS18, ENSG00000289100, MIR7159,
ENSG00000246982, GPR166P, TBC1D22B, TMEM217, TMEM217B, CCDC167, KCNK17, DAAM2, MOCS1, TUBBP9, UBR2, ENSG00000231113, PEX6, PPP2R5D, MRPL2, KLC4, PTK7, ENSG00000245261, MRPS18A, AL136131.2, ENSG00000237530, ADGRF5, PTCHD4, AL353138.1, CENPQ,
MMUT, CRISP2, TFAP2B, HMGCLL1, COL21A1, AL606923.2, ENSG00000237643, KCNQ5-AS1, FILIP1, ENSG00000231533, ENSG00000235357, AL132875.3, LINC01526, SNAP91, ENSG00000230852, LINC02535, HTR1E, RPL7P29, SRSF12, ENSG00000287789, ENSG00000289988, POPDC3, RNU6-527P, SLC22A16, Z99289.2,
FEM1AP3, LOC124901497, LOC100287430, VGLL2, ENSG00000287253, ENSG00000220139, LAMA2, TMEM244, MED23, ENPP3, VNN2, ENSG00000223586, RNA5SP218, LOC102723690, ENSG00000286452, AL355337.1, RAB32, NUP43, ENSG00000216906, RNU6-813P, SYNE1-AS1, AL355297.3, SYNJ2-IT1, AL139330.1, LOC124901449,
SLC22A1, ENSG00000287656, AL109933.1, PLG, AL139393.2, PACRG-AS3, LOC124901499, Z97205.1, AL133538.1, RAMACL, ENSG00000231654, CCR6, AL121935.1, AL121935.2, UNC93A, AL136129.1, AL009176.1, AL603783.1, ENSG00000249852, LOC442497, UNCX, MIR4648, LOC107986760, RN7SKP130, CARD11,
ENSG00000287541, MMD2, RBAKDN, ZNF890P, AC092171.4, LINC02983, CCZ1, GRID2IP, LOC124901582, AC073343.2, ENSG00000273252, ENSG00000244167, AC004852.2, ENSG00000283117, RPL6P21, AGMO, SOSTDC1, LOC317727, ENSG00000285592, ENSG00000276771, ENSG00000274396, ENSG00000274864, ENSG00000277694, ENSG00000273961, AC004593.2,
PRR15, ENSG00000223813, AC004691.1, ADCYAP1R1, RNU6-438P, LOC124900242, ENSG00000231916, ENSG00000106540, AC004837.3, RALA, AC004837.4, ENSG00000289403, LOC124901619, ENSG00000229497, MIR4657, SYSRN, ABCA13, ZPBP, ENSG00000287521, PHKG1, LINC02848, AC092634.4, ENSG00000213642, BNIP3P11, ENSG00000279785,
ENSG00000179342, ENSG00000177418, ENSG00000233383, ENSG00000270694, TYW1B, PMS2P7, STAG3L3, MLXIPL, RFC2, RHBDD2, SRRM3, UPK3B, POMZP3, MAGI2, ENSG00000289996, RPL7P30, ZNF804B, AC002458.1, SAMD9, TFPI2, ENSG00000234695, LOC107986822, ENSG00000226744, AC093799.1, RPS3AP26,
MIR25, MIR93, MIR106B, MIR4658, ENSG00000225807, ACTL6B, MUC3A, ENSG00000288749, ENSG00000270249, RASA4, PMPCB, LHFPL3-AS1, ENSG00000288914, ENSG00000289360, ENSG00000271482, LOC105375440, ENSG00000226965, RN7SKP187, HRAT17, ENSG00000279086, WNT16, AASS, ENSG00000234418, FEZF1-AS1, NDUFA5,
ASB15-AS1, GCC1, IMP3P2, RNA5SP242, RNA5SP243, ENSG00000242162, AC011005.4, CPA1, LOC101928782, FAM180A, ENSG00000289600, ATP6V0A4, RAB19, AC073878.2, TRBV7-1, EPHB6, ENSG00000176510, ENSG00000231397, ZNF467, ENSG00000279536, ZNF775-AS1, LOC124900247, DPP6, ENSG00000217825, ENSG00000280266,
LOC105375614, VIPR2, ENSG00000279852, AC129915.3, KBTBD11, ENSG00000253853, AC018398.1, MIR4659B, ENSG00000254367, LOC101929269, AF131216.5, DEFB135, FAM86B2, LINC03019, ENSG00000253257, FGF20, AP006248.6, FGL1, RPL30P9, LZTS1, DOK2, PHYHIP, AC037459.2, PEBP4-AS1, TNFRSF10C,
LOC105379327, ENSG00000253535, MIR6841, ENSG00000253670, RNU6-1276P, ESCO2, SCARA5, AC025871.2, FBXO16, ENSG00000253569, UNC5D, ENSG00000253181, ENSG00000280064, STAR, FGFR1, TCIM, ENSG00000289853, SFRP1, PLAT, CHRNA6, ENSG00000276685, ENSG00000254348, ENSG00000253330, RNA5SP531, ENSG00000279881,
CLXN, AC022034.4, LOC105375840, SDR16C5, LINC01606, LINC01602, UBXN2B, ADHFE1, ENSG00000285791, AC009879.4, ENSG00000253623, VXN, CPA6, ENSG00000254557, NCOA2, SBSPON, LY96, ENSG00000270866, LINC01109, LINC01111, LOC124902076, RN7SL107P, ENSG00000253677, SLC10A5P1, ENSG00000280193,
LRRCC1, SLC26A7, FLJ46284, GDF6, SDC2, ERICH5, VPS13B, VPS13B-DT, LOC124901990, ENSG00000253355, ENSG00000202360, AP001330.4, AP001330.5, AC012564.1, ENSG00000253318, ANGPT1, CSMD3, AC055788.1, LINC00536, LOC105375713, SNTB1-AS2, ENSG00000253819, ENSG00000243498, RN7SKP155, ENSG00000250727,
LINC00964, LINC00861, LOC105375754, LINC02912, MIR1208, AC100822.1, EFR3A, MIR7848, LOC124900268, ENSG00000278454, AC087045.2, MIR30B, COL22A1, LOC105375781, AC103758.1, LOC101928087, ENSG00000253196, LY6S-AS1, LOC100310756, NAPRT, ENSG00000279605, ZNF623, AC234917.1, OPLAH, AF235103.3,
DDX11L5, ZNG1A, DOCK8, DOCK8-AS1, KANK1-AS1, DMRT1, ENSG00000224092, LINC01231, SLC1A1, PDCD1LG2, ENSG00000275130, AL353595.1, ENSG00000289185, RPL7AP47, FREM1, AL512643.2, ENSG00000231909, SLC24A2, AL158077.2, GLRX3P1, RNU4-26P, IFNW1, MIR31HG, PLAA, ENSG00000287551,
AL162388.2, ENSG00000231991, TRBV21OR9-2, TRBV23OR9-2, TRBV24OR9-2, LOC101926948, MIR6853, AL133410.1, NPR2, SPAAR, AL513165.1, ENSG00000237557, ENSG00000229273, GLIDR, LOC107984035, SPATA31A6, ENSG00000226007, FRG1JP, FLJ43315, ENSG00000276386, AL627230.1, FAM27B, ENSG00000289163, AL135924.2, PCA3,
FOXB2, ENSG00000237072, LOC112268032, SPATA31E1, ENSG00000231799, BX470209.2, LINC01508, SNX18P2, FGD3, AL583839.1, HSD17B3-AS1, RNU6-1160P, ENSG00000235494, PTCSC2, ENSG00000271086, TMEM246-AS1, FRRS1L, RNU6-1013P, AMBP, TNFSF8, AL137024.1, TLR4, ENSG00000285082, BRINP1, GSN-AS1,
PTGS1, PSMB7, NR5A1, AL356309.2, MIR4672, MIR219A2HG, ENSG00000179082, ENSG00000291303, NTNG2, CFAP77, SNORD24, COL5A1, LOC105376314, OLFM1, LINC01502, LOC107987142, LHX3, MIR4673, MIR126, LCN15, ENSG00000198454, FUT7, RNF229, STPG3-AS1, MIR602,
ENSG00000290588, PLCXD1, ENSG00000285679, ENSG00000232111, AC003666.1, ENSG00000197582, GLRA2, VEGFD, BMX, ENSG00000227873, MAGEB2, ENSG00000235510, ENSG00000289127, CXorf38, ENSG00000223714, ENSG00000225238, ENSG00000188459, ZNF630, AC244636.3, PORCN, PORCN-DT, AC231533.1, PCSK1N, MIR532, MIR188,
SHROOM4, NUDT10, TSPYL2, KDM5C, FGD1, MIR4536-2, MIR4536-1, USP51, ENSG00000288739, MTHFD1P1, ZXDA, ZC4H2, MIR223, OPHN1, LINC00269, MED12, GJB1, ENSG00000237265, CXorf49C, JPX, ENSG00000274430, ENSG00000276784, ENSG00000230665, DACH2, ENSG00000215093,
DRP2, ENSG00000228275, BEX5, FOXN3P1, GPRASP2, Z69733.1, TCEAL3, FAM199X, ENSG00000204053, NCBP2L, COL4A5, COL4A6, RTL9, FCF1P4, LRCH2, ENSG00000279601, NKAP, RHOXF1P2, LAMP2, GPC4, RNU6-972P, F9, MAGEC1, FMR1NB, PASD1,
ENSG00000224963, ATP2B3, PNCK, SRPK3, RENBP, AC006157.1, ELOCP4, ENSG00000234620, EIF1AY, TTTY10, AL645608.2, LOC100288175, ENSG00000217801, MIR200A, MIR200B, TTLL10, TTLL10-AS1, TMEM278, MMP23B, CALML6, GABRD, ENSG00000269896, PLCH2, TTC34, AL008733.1,
TP73-AS2, LINC02780, AJAP1, ENSG00000283356, AL591163.1, RNU1-8P, EIF2S3P1, ENSG00000288816, LOC124900452, ENSG00000270282, MIR6728, RNA5SP40, ENSG00000280113, PGAM1P11, ENSG00000215785, ENSG00000238173, LINC01647, FBXO2, FBXO44, RNU6-777P, MIR4632, LINC02766, CFAP107, PDPN, AL357873.1,
ENSG00000215720, AL355994.3, ENSG00000285853, MST1L, ENSG00000290851, RCC2-AS1, ENSG00000236648, ENSG00000235282, RNU4-28P, PLA2G2E, PLA2G2A, RNU7-200P, ECE1-AS1, ENSG00000271428, ENSG00000279625, ENSG00000237200, C1QA, ENSG00000289692, C1QC, ENSG00000235052, AL445471.2, ENSG00000284657, ENSG00000252190, LOC124900433, EXTL1,
TRIM63, CATSPER4, ENSG00000278572, CRYBG2, NPM1P39, CD164L2, ENSG00000289576, ENSG00000270605, AL353622.2, RAB42, AL645944.2, ENSG00000231251, TINAGL1, AL136115.3, RN7SL122P, ENSG00000278997, CSMD2-AS1, C1orf94, GJB5, DNALI1, ENSG00000237749, MIR3659, LINC01343, ENSG00000273637, RHBDL2,
AL442071.1, NT5C1A, ENSG00000228477, ENSG00000279667, AC119677.1, EDN2, RPS15AP8, CDC20, CDC20-DT, SZT2, ENSG00000224751, SNORD38A, SNORD38B, ENSG00000234379, ENSG00000227857, P3R3URF, P3R3URF-PIK3R3, TEX38, EFCAB14-AS1, CYP4A11, CYP4X1, CYP4A22, ENSG00000290081, ENSG00000225762, FOXE3,
ENSG00000225028, AL356289.1, MTND2P29, MIR4421, MIR6500, RN7SL290P, ENSG00000213735, ENSG00000237663, ENSG00000224680, AL591167.1, AL445183.1, ENSG00000235563, AL355483.2, YIPF1, DIO1, AL035415.1, LINC02784, AC096536.3, PIGQP1, AL360295.1, C8B, C1orf87, LOC101926964, AC099791.3, RNU6-1177P,
RPS15AP7, RPSAP65, RN7SL130P, RPL19P3, ROR1-AS1, AL357078.2, ENSG00000235200, ARL5AP3, LINC01707, LRRC7-AS1, NEGR1, RNU4ATAC8P, AC099786.3, LHX8, MSH4, ASB17, AC092813.1, AC104458.1, ENSG00000233099, NEXN, NEXN-AS1, ADGRL4, AL138799.2, CTBS, ENSG00000284882,
MCOLN3, CLCA1, ENSG00000224466, AC099063.1, AL596214.1, AC093423.2, ENSG00000226394, AL391497.1, AL161797.1, RNU6-695P, H3P3, ENSG00000223896, RN7SKP123, ENSG00000178596, ENSG00000230434, LINC02607, LINC01776, LRRC39, VCAM1, OLFM3, COL11A1, ENSG00000270976, ENSG00000289612, ENSG00000227832, ENSG00000251484,
MYBPHL, GNAI3, ENSG00000290117, ENSG00000228703, AL355990.2, TMIGD3, KCND3-IT1, KCND3-AS1, PTPN22, SYT6, DENND2C, TSPAN2, NGF, MIR320B1, SPAG17, LOC105378930, LOC105378933, AL139420.2, ENSG00000224238, REG4, NOTCH2P1, AC244453.2, NBPF15, RNVU1-26, RNU1-154P,
MIR6736, ANKRD35, LOC124904613, ENSG00000287978, LOC124904634, GJA5, ENSG00000234283, H2BC18, SV2A, MTMR11, ENSG00000285554, RN7SL480P, ENSG00000203804, ENSG00000289457, RN7SL473P, ENSA, CTSK, RNU6-884P, SELENBP1, ENSG00000234614, THEM5, AL450992.3, TCHHL1, ENSG00000183586, LCE3A,
KPRP, LCE1E, SPRR1A, PGLYRP4, S100A9, S100A15A, S100A5, AL513523.4, AL513523.3, RIT1, MIR6738, ENSG00000288835, ENSG00000272068, AL365181.3, SH2D2A, INSRR, PEAR1, ENSG00000229961, LINC02772, FCRL2, ENSG00000231100, FCRL6, SLAMF9, LINC01133, KCNJ10,
CASQ1, PEA15-AS1, NHLH1, VANGL2, SLAMF6, SLAMF7, USF1, ENSG00000289121, NECTIN4, ADAMTS4, NR1I3, PCP4L1, RNU6-481P, FCGR3A, MIR4654, ENSG00000254706, UHMK1, ENSG00000225122, ENSG00000225719, PBX1, ENSG00000224702, ENSG00000203307, MIR921, ENSG00000227722, LOC101928565,
DPT, ENSG00000289466, F5, RN7SL333P, NTMT2, AL162399.1, Z97200.1, MIR1295A, MIR1295B, FMO6P, ENSG00000236741, MIR199A2, ENSG00000230630, AL139142.1, SLC9C2, KLHL20, SERPINC1, RABGAP1L-AS1, ENSG00000289425, AL008626.1, TNR, RNU2-12P, AL137796.1, ENSG00000273062, ANGPTL1,
ENSG00000224620, AL160286.3, ENSG00000261831, ENSG00000270711, ENSG00000228918, RNASEL, RGS8, ENSG00000226570, LAMC2, ENSG00000289099, APOBEC4, SWT1, TRMT1L, GS1-279B7.1, SCARNA18B, RNU6-983P, CFHR4, LOC124904478, MIR181A1, MIR181B1, RIDAP1, MROH3P, ASCL5, TNNT2, AC092800.1,
MIR5191, RNU6-501P, ENSG00000235121, LMOD1, AL691482.3, RNU6-89P, CHI3L1, PRELP, LOC128031836, LOC105371689, AL592146.1, RPL13AP11, RBBP5, KLHDC8A, LEMD1-DT, RNU6-418P, SLC26A9, AL713965.1, RHEX, RUMY1, SRGAP2, IKBKE-AS1, ENSG00000279946, IL24, FCMR,
CD34, ENSG00000226843, CAMK1G, HSD11B1-AS1, AL034351.3, ENSG00000279333, ENSG00000283952, ENSG00000288738, NTRAS, AL606468.1, ENSG00000226036, RPS5P4, ENSG00000282718, ENSG00000223375, LINC02869, AC096642.1, ENSG00000270708, LINC02817, ENSG00000238042, LINC02257, RNU4-57P, LOC101927143, ENSG00000289962, ENSG00000289348, ENSG00000223282,
PRSS38, MIR5008, WNT3A, TRIM17, ENSG00000215811, ENSG00000183929, ENSG00000282111, AL160004.1, LOC124904542, CAPN9, CAPN9-AS1, RNU4-77P, AL713868.1, AL355472.3, LINC01354, ENSG00000288760, AL161640.2, AL160408.4, LINC02961, ENSG00000286263, RYR2, RN7SKP195, RNU6-725P, LOC105373223, ENSG00000213026,
ENSG00000272865, ENSG00000224727, AKT3-IT1, RN7SL148P, KIF26B-AS1, CHCHD4P5, RNU6-1283P, ENSG00000229112, ENSG00000230813, RPL7AP82, AL591848.3, ZNF695, ENSG00000227671, ENSG00000290683, AL390728.5, LOC105373273, OR2B11, GCSAML, ENSG00000239395, OR6R1P, TRIM58, OR2T7, ENSG00000229703, PGBD2, ENSG00000234556,
LOC124902532, PFKP-DT, AL139280.1, AL139280.2, AL357833.1, MANCR, AKR1C3, AKR1C4, CALML3, AL732437.1, LOC105376380, LINC02649, ENSG00000289934, ENSG00000230121, ENSG00000289897, ORMDL1P1, CELF2-AS2, ENSG00000280086, ENSG00000234175, AL355870.1, NUTF2P5, LOC105376429, MEIG1, C1QL3, AL353576.1,
ST8SIA6-AS1, SLC39A12-AS1, MALRD1-AS1, ENSG00000228860, MYO3A, FAM238C, ENSG00000215409, AL355501.1, ENSG00000290014, RNU6-908P, ENSG00000241621, AL359532.1, ENSG00000272381, ENSG00000286694, ENSG00000235113, AL353600.1, RNU6-193P, AL117336.1, LINC02623, LINC01264, LINC02633, RNU6ATAC11P, AL137026.1, ENSG00000277288, CXCL12,
DEPP1, ENSG00000290529, MSMB, ENSG00000289636, LINC00842, LOC105378289, ENSG00000231187, GLUD1P2, GDF10, ENSG00000264404, ENSG00000226964, FAM170B, ENSG00000236208, ENSG00000231345, AC022537.1, ENSG00000233805, AL592430.2, LOC105378333, ENSG00000228065, RPL21P92, LOC101928994, ENSG00000235645, ENSG00000224222, ENSG00000229097, NODAL

Transcription factor: MAX (MYC associated transcriptional regulator X)
